Factor: Satb1 (special AT-rich sequence binding protein 1)
Organism: Mus musculus
Source: ChIP-Atlas target genes
Method: ChIP-seq peaks within 5 kb of the transcription start site, averaged over public experiments; at most 1,000 genes are listed

Genes ranked by mean peak score (1000):
Cldn34d, Tcstv3, Brox, Aida, Zfp607b, Vnn1, Dad1, Abhd4, Tmem125, Trim44, Map3k1, Tcf3, Hexim1, Ca3, Svs4, Ccdc138, A1bg, Tnnt3, Tnpo1, Kpna1, Rps29, Exosc5, Bckdha, Hexim2, Rttn,
Il31ra, Cr2, Dusp19, Asmt, Commd8, Lce1d, Hjurp, A730008H23Rik, Ncald, Slfn10, Ciita, Tasor, Smc3, Ift70b, Rbm25, Flacc1, Spryd4, Bod1, Nemf, Hacl1, Btd, Or13g1, Fcer2a, Sh3gl1, Chaf1a,
Alyref2, Eid2b, Mettl13, Cnmd, Clasp1, Psma2, Mrpl32, Nenf, Krtap19-2, Krtap19-1, Pou4f3, Zfp408, Arhgap1, Or4c126, Nr1h3, Trip4, Satb1, Taf12, Csnk1g1, Ehd3, Atp1a3, Shox2, Rsrc1, Kdm5c, Nde1,
Marf1, Qser1, Nr3c1, Tsc22d2, Tex14, Kdm3a, Lgr5, Tmt1a, Spopl, Mark4, Exoc3l2, Acox3, Ptpn22, Hivep2, Ifi203, Or52n2c, Pla2g6, Myl6b, Myl6, Cep120, Lalba, Shoc1, Nsun4, Rdm1, Dnlz,
H2-K1, Ccdc88c, Khdrbs2, Oip5, Nusap1, Heatr5a, Cimip2b, Ifi208, Lmcd1, Vta1, Dctpp1, Rps26, Or6c6c, Nlrp10, Eif3f, Rfx7, Lin7a, Snx18, Zfp473, Vrk3, Nedd9, Vrk2, Acbd6, Atp6v0a1, Sspn,
Gtf3c6, Ssh2, Snrpc, Kctd5, C1ql1, Abhd6, Apol9b, Dcp1a, Or7e165, Ttc32, Zc3h10, Rpl41, Mettl14, Zfp821, Eapp, Tomm40l, Apoa2, Dhx8, Areg, Cltc, Neil1, Trdmt1, Nit2, Rnf7, Atg12,
Ap3s1, Chpf2, Med6, Ddx20, Zfp317, Ube2s, Wdr12, Carf, Gm973, Phyh, Dnajc12, Rnf128, Stat3, Zfp654, Cggbp1, Lck, Stambpl1, Il18rap, Dzip1, Fam167b, Cwf19l1, Zfp217, Plaur, Cd3d, Sirt4,
Cnot6l, Ifit3, Rpl18a, Cops4, Uspl1, Parm1, Or6c213, Mtpn, Ist1, Tbrg1, Egr2, Tpm4, Nme1, Slc33a1, Piezo1, CK137956, Prl7c1, Tmem207, Cstf2t, Pacrgl, Slc16a10, Zfp593, Gpr146, Tekt1, Cwf19l2,
Slc35b1, Or6c5b, Cyp2b10, Art2b, Mrps31, Hgf, Ogt, Or6c69b, Slc25a25, Naif1, Rapgef6, Arpin, Slc6a2, Imp4, Vma22, Acin1, Slx4ip, Mkks, Pfas, Samd5, Cep350, Cnksr1, Zc3h6, Itk, Mis18bp1,
Crem, Limk1, Itgam, Nme8, Ggt5, Tbcel, Oasl1, Rita1, Ddx54, Osbpl5, Mettl22, Lims1, Ndufs7, Pck1, Zfp78, Adnp, St8sia1, Bpifa6, Or8b46, Tmt1b, Rnf145, Anxa10, Krr1, Mdm4, Rmnd1,
Dcph1, Tcerg1, St8sia5, H2-Q7, Pou2f1, Bcl7b, Lamc2, Oaz1, Itpkb, Ccrl2, Map10, Spmip7, Prepl, Camkmt, Tespa1, H2-Q9, Pcnx4, Ly6c2, Mgat1, Bcl2a1c, Tmem260, Ranbp2, Cby2, Exoc5, Ap5m1,
Ifi209, Rpl3, S100b, Tmem267, Btbd8, Arhgap15, Aebp2, Rps28, Ndufa7, Chdh, Prl3d3, Nr6a1, Ttk, Bcl2a1d, Vmn1r100, Slc9a9, Vmn1r148, Btaf1, Zfp692, Serping1, Slco2a1, Zscan10, Zfp13, 2810021J22Rik, Lpxn,
Capg, Or5m5, Or5m11b, Cdkn2c, Or11g24, Ing4, Card6, Slc25a23, Or10aa1, Crb3, Grap2, Rpl32, Hibadh, Ints10, Prpf18, Gripap1, Mtf2, Zcwpw1, Mepce, Fhl2, Cd24a, Ap4e1, Mef2a, Vmn1r160, Serpinb9h,
Fgfbp3, Psmd8, Spty2d1, Hcfc2, Icam5, Icam4, Skic3, Arsk, Il16, Cdh2, Aip, Obp2b, Vmn1r152, Vmn1r104, Or13p10, P2ry10, Casp8, Tsc1, Ldlrad4, Msh6, Decr2, H2-L, H2-D1, Tle4, Uba5,
Acad11, Ncbp3, Smarca2, Arpp21, Rbks, Or4k38, Babam2, Tut4, Slc5a6, Atraid, Nuf2, Rbm33, Dock10, Tnfaip1, Ift20, Vmn1r123, Vmn1r207, Otub1, Pdzph1, Ift46, Arcn1, Supt7l, Slc4a1ap, Pex3, Adat2,
Septin2, Hdlbp, Mettl18, Isy1, BC055324, Chia1, Fam111a, Ripor2, Vmn1r124, Slc39a10, Dhx16, Tox4, Rab2b, Zbtb20, Utp3, Ssbp2, Tmem107, Mcrs1, Lat, Vmn1r165, Vmn1r155, Vmn1r137, Vmn1r130, Vmn1r107, Asnsd1,
Asdurf, Prr13, Arhgap11a, Wnk1, Atg16l1, Polq, Actr10, Med23, Vmn2r111, Raet1e, Raet1a, Wipf1, Snx32, Or6c2b, Tmem50a, Meak7, Teddm2, Rpl38, Hdac10, Lrig3, Tmem182, Dhrs3, Cox18, Churc1, Pcbp2,
Cbx5, Vmn1r157, Creb1, Cd2bp2, Akt2, Surf6, Cebpe, Nfat5, Defb29, Or7g32, Xpnpep3, St13, Slc46a2, Sirt6, Ankrd24, 1700123O20Rik, Ubxn6, Hdgfl2, Bcl2a1b, Tnks2, Nscme3l, Nin, Tsga10, Tes, Or2y11,
Rpl27, Or4f53, Prl3d1, Htra2, Dqx1, Vmn1r139, Vmn1r132, Styx, Or5p80, Hdac7, Xk, Gm829, Sec61b, Alg2, Malt1, Gosr1, Cxcl5, Tbc1d1, Ptpre, Chordc1, Slc38a1, Or14c46, Hspa4l, Ywhab, Fabp6,
Rhobtb1, Acbd5, Or51v8, Batf, Rnf125, Cdiptos, Cdipt, Vmn1r8, Crlf2, Bloc1s6, Mrpl44, Vmn1r91, Gnai3, Tlr1, Rcl1, Uchl5, Ro60, Klhl20, Sh3bp2, Maz, Kidins220, Scart1, Fbxw7, Ssbp1, Dnajb4,
Or4a39, Sytl3, Med4, F2rl2, Or5ac22, Crebl2, Mtnr1b, Rint1, Pus7, Mro, Rsrp1, Ndnf, Kbtbd3, Aasdhppt, Vmn2r4, Tox2, Emp1, Serpini1, Pdcd10, Golt1a, Psmc4, Frg1, Scml4, Dema1, Cep164,
Pym1, Dgka, Cnot8, Vcf2, Ap1m1, Vmn1r125, Tmsb10, Cd53, Dennd6b, Slc19a1, Ric8b, Foxp1, Ifna13, Nectin3, Zmym2, Nfkbiz, Vmn1r112, Fam227b, Dtwd1, Eif1ad, Banf1, Clec2d, Ankle2, Chd8, Rgsl1,
Psmd1, Snrpb2, Fmnl1, Ppp6r1, Atf6, Ndufs1, Eef1b2, Rad51ap1, Ferry3, Ninj2, Art4, Cd300ld5, Cd300ld4, Ap1ar, H3c6, Psmd3, Acot4, Rfx3, Focad, Cd300ld3, Uqcrc1, Zfp184, Fh1, Cd8a, Emp3,
Btla, Prkrip1, Birc3, 1700008O03Rik, Adh5, Icos, Plcd3, Acbd4, Tpst1, Txk, Nsmce1, Vmn2r100, Psmc2, Dnajc2, Klkb1, Mob4, Or51v14, Cytip, Vamp1, Trim7, Knl1, Casp8ap2, Ccdc126, Tubb5, Mrpl34,
Mdc1, Abhd8, Rpl35, Arpc5l, Zfp113, Plxdc2, Dnah7a, Srsf1, Fubp1, Nudt15, Mlst8, Mrpl11, Larp4, Metrnl, Cenpu, Or6c5c, Pou6f1, Tatdn2, Vps37b, Ufl1, Nabp2, Lipo1, Scd2, Mapk10, Klhdc10,
Dus1l, Hes7, Aloxe3, Aspm, Fancg, Zfp41, Atp5mg, Zc3hc1, Atl2, Dynlt2a2, Dynlt2a3, Nub1, Nrsn2, Polg, Cd160, Zfp949, Stap1, Uqcrq, Gdf9, Prkaa1, C1galt1, Fam117a, Mad2l1, Tmem126a, B4galnt1,
Tpr, Odr4, Scn4a, Snca, Slc37a3, Rab19, Tas2r134, Prmt5, Mrpl1, Hif1an, Aftph, Zc3h4, Bspry, Vamp4, Wdr75, Casq1, H4c3, H1f6, Oga, Trim41, Pcyt1a, Prkci, Dusp6, Or4k15c, Fig4,
Ak9, Or4z4, Tprkb, Or7e166, Nat8f1, St7, Nmi, Snx1, Ciao2a, Dnajc24, Fbxl3, Galk2, Cops2, Izumo1, Ccng2, Cdc73, Spata13, Emc7, Drg2, Bud13, Rnf216, Usp1, Ube2f, Csmd3, Selenof,
Hs2st1, Dynlt1b, Vpreb3, Gm5134, Tcte3, Slfn5, Slc39a13, Abr, Dazl, Ccdc107, Lsm5, Homez, Rbbp5, Fhit, Or5p78, Mmd, Jazf1, Mtmr6, Ifi211, Gm6551, Bcl6, Ap1g1, Snrpd3, Gucd1, Ercc1,
Yars1, S100pbp, Prph, Ago2, Lcn4, Tbl1x, Mpc2, Dcaf6, Csk, Kdm5a, Atp5mc2, Akap13, Dhodh, Vmn1r7, Plekhg2, Or4e2, Sh2b1, Lnpep, Actr3, Sult3a2, Gpr19, Vps18, Tbrg4, Rad1, Brix1,
Wdfy2, Ttc16, Spag11a, Ptrh1, Csrp1, Slc25a1, Proser1, Nhlrc3, Tppp3, 9930012K11Rik, Nedd4, Mrpl39, Pdlim5, Il10, Rbm17, Setdb1, Ppil1, BC004004, Zfp1, Prkce, Jade2, Nfatc3, Trim8, Rmnd5b, Prl2c1,
Pigm, Dpys, Wbp1l, Mfsd8, Heatr1, Ankrd17, Ppp6r3, Rabggta, Txnl4b, Ptk2, Dhx38, Trir, Get3, Calm3, Chd3, Ylpm1, Zap70, Derl1, Gcnt2, Coa6, Gm13283, Disc1, Hemgn, Gpn3, Fam216a,
Septin11, Zfp658, Cdkal1, H4c14, 9330159F19Rik, Ikzf5, Acadsb, Gabpb2, Hibch, Asxl2, Polr1f, Btnl10, Add3, Phf23, Gabarap, Trub2, Il17ra, Gm13290, Gm13289, Thap4, H2bc6, Eno2, Zfat, Or13a19, Heca,
Gm21258, Gm20736, Tbck, Aimp1, Atg101, Srpk2, Pbld1, Rsrc2, Kntc1, Josd1, Gtpbp1, Mmaa, Ndfip2, Slc6a19, Got2, Map3k20, Cnot7, 4930524B15Rik, Polr1has, Gorasp2, Or2t44, Gja10, Hnrnph1, Nsa2, Gfm2,
Hspa4, Arid3a, Cct5, Atpsckmt, Tmcc1, Adamts10, Mdp1, Grap, Runx1, Zpbp, Rpl7, Rdh10, Ssbp3, Traf1, Fmc1, Riok2, Tbc1d10b, Rexo5, Mylpf, Eri2, Kansl1l, Xkr5, Krtap13-22, Lax1, Syne1,
Hyal2, Lcp2, Mbd5, Sv2b, Peak1, Hmg20a, Or10al3, Rap1gap2, Gmds, Dcaf11, Or6c3, Poldip3, Tox, Ermard, Psmc6, Mcm3, Ccdc38, Amdhd1, Ppp4r3b, Ddx42, Wiz, Pias4, Acp5, Eif2s1, Atp6v1d,
Zscan2, Ms4a4b, Tex11, Gm13285, Ccni, 2010109A12Rik, Mrpl58, a, Prkacb, Cd8b1, Slc25a35, Slc33a2, Gpt, Cr1l, Xrcc4, Tmem167, Ifi204, Ulbp3, Ddx41, Spns1, Hes2, Espn, Ptpn12, Shcbp1, Wdr20,
Tmem170, Gm6557, Neil3, Sorbs1, Timm9, 2700049A03Rik, Ifna5, Stat1, Polr3e, Tmem167b, Pot1a, Ndufa5, Asb7, Asb15, Arpc3, LOC100861691, Ythdf2, Sval1, Scg3, Pik3r1, Eif3e, Cd28, Ermardl1, Mettl17, Nt5c3,
Ap3m2, Fam120b, Snrpb, Txlnb, Zfp738, Ercc3, Cmtr1, Rps3a1, Sf3b3, Cog4, Snrpe, Trim11, Stoml2, Poc5, Samd9l, Or4a79, Klhdc9, Rassf5, Cd101, Ermardl2, Pparg, Hsd11b1, Zfp142, Cbr3, Bcs1l,
Ptprc, Paqr7, Opa3, Vpreb1a, Top3b, Vps33b, Tfap4, Pml, Aak1, Dpy30, Brpf1, Mtrex, Dhx29, Ly96, Tufm, Sult3a1, Psma3, Ifi214, Or2ag12, Mtus2, Polr1h, Rpl35a, Iqcg, Polm, Vmn1r128
